# negative adaptation of signaling pathway

Organism: Homo sapiens
Source: Gene Ontology annotations
Aspect: biological process
Evidence codes: IMP mutant phenotype

The negative regulation of a signal transduction pathway in response to a stimulus upon prolonged exposure to that stimulus.

Genes annotated directly (1):
- ENTREP1 (endosomal transmembrane epsin interactor 1): involved in, IMP PMID:34927784

Further genes annotated to more specific terms (18):
- GRK6 (G protein-coupled receptor kinase 6)
- GIPR (gastric inhibitory polypeptide receptor)
- GRK4 (G protein-coupled receptor kinase 4)
- DRD2 (dopamine receptor D2)
- GRK3 (G protein-coupled receptor kinase 3)
- SAG (S-antigen visual arrestin)
- GTF2H2 (general transcription factor IIH subunit 2)
- ARRB1 (arrestin beta 1)
- DRD3 (dopamine receptor D3)
- GRK7 (G protein-coupled receptor kinase 7)
- GRK1 (G protein-coupled receptor kinase 1)
- ADM (adrenomedullin)
- ARR3 (arrestin 3)
- LY6G6E (lymphocyte antigen 6 family member G6E (pseudogene))
- ARRB2 (arrestin beta 2)
- GRM5 (glutamate metabotropic receptor 5)
- GRK2 (G protein-coupled receptor kinase 2)
- CALCA (calcitonin related polypeptide alpha)

Identifier: GO:0022401
Synonyms: negative adaptation of signal transduction pathway; negative adaptation of signalling pathway
Parent terms: is a negative regulation of signal transduction; is a adaptation of signaling pathway
Child terms with annotated genes: desensitization of G protein-coupled receptor signaling pathway (18)
